# pontocerebellar hypoplasia type 8

Organism: Rattus norvegicus
Source: Rat Genome Database disease ontology annotations
Evidence codes: ISO sequence orthology

A pontocerebellar hypoplasia that is characterized by delayed psychomotor development, chorea, hypotonia, spasticity and visual defects, has material basis in autosomal recessive inheritance of mutation in the CHMP1A gene.

Genes annotated directly (1):
- Chmp1a (charged multivesicular body protein 1A): ISO from OMIM; ISO from ClinVar PMID:18414213

Identifier: DOID:0060277
Synonyms: CHMP1A-RELATED CONDITION; PCH8
Parent terms: is a pontocerebellar hypoplasia
